# lactosylceramide 4-alpha-galactosyltransferase activity

Organism: Rattus norvegicus
Source: Gene Ontology annotations
Aspect: molecular function
Evidence codes: EXP inferred from experiment; IEA electronic annotation; ISO sequence orthology

Catalysis of the reaction: beta-D-galactosyl-(1,4)-D-glucosylceramide + UDP-galactose = alpha-D-galactosyl-(1,4)-beta-D-galactosyl-(1,4)-D-glucosylceramide + UDP.

Genes annotated directly (1):
- A4galt (alpha 1,4-galactosyltransferase): enables, EXP PMID:10854428; IEA; ISO

Identifier: GO:0050512
Synonyms: lactosylceramide 4-a-galactosyltransferase activity
Parent terms: is a UDP-galactosyltransferase activity
